Organism: Homo sapiens
Source: Harmonizome dataset HPO Gene-Disease Associations
Set type: phenotype
Association: gene-phenotype associations by mapping disease genes to disease phenotypes
Measurement: association by data aggregation

Genes (9):
- BCOR (BCL6 corepressor)
- CTSK (cathepsin K)
- EHMT1 (euchromatic histone lysine methyltransferase 1)
- FLNA (filamin A)
- KCNJ2 (potassium inwardly rectifying channel subfamily J member 2)
- PTH1R (parathyroid hormone 1 receptor)
- RAB23 (RAB23, member RAS oncogene family)
- STAT3 (signal transducer and activator of transcription 3)
- TNFSF11 (TNF superfamily member 11)

Set: persistence of primary teeth
Persistence of the primary teeth beyond the age by which they normally are shed and replaced by the permanent teeth. (Human Phenotype Ontology, HP_0006335)
Link: http://compbio.charite.de/hpoweb/showterm?id=HP:0006335
